# protein localization to chromosome, centromeric region

Organism: Rattus norvegicus
Source: Gene Ontology annotations
Aspect: biological process
Evidence codes: IEA electronic annotation; ISO sequence orthology; ISS sequence or structural similarity

Any process in which a protein is transported to, or maintained at, the centromeric region of a chromosome.

Genes annotated directly (8):
- Ctcf (CCCTC-binding factor): involved in, ISS; ISO
- Bod1 (biorientation of chromosomes in cell division 1): involved in, ISO
- Bub1b (BUB1 mitotic checkpoint serine/threonine kinase B): acts upstream of or within, ISO
- Smc5 (structural maintenance of chromosomes 5): acts upstream of or within, ISO
- Cenpa (centromere protein A): acts upstream of or within, ISO | involved in, IEA; ISO
- Mis18a (MIS18 kinetochore protein A): acts upstream of or within, ISO
- Rb1 (RB transcriptional corepressor 1): involved in, IEA; ISO
- Haspin (histone H3 associated protein kinase): involved in, IEA; ISO

Further genes annotated to more specific terms (14):
Ik, Jarid2, Ttk, Kntc1, Cdk1, Mtbp, Aurkb, Bub3, Champ1, Zw10, Spdl1, Knl1, Zwilch, Rcc2

Identifier: GO:0071459
Synonyms: protein localisation to chromosome, centromeric region; protein localization to centromere; protein localization to chromosome, centric region
Parent terms: is a protein localization to chromosome
Child terms with annotated genes: protein localization to kinetochore (13); protein localization to pericentric heterochromatin (1)
